E2F2 (Homo sapiens): relations recorded in curated interaction databases

E2F2 interacts with A1BG (BIND) [PMID 8246996]; ADAMTS6 (BIND) [PMID 15706352]; ADIPOQ (BIND) [PMID 10766737]; AKT1 (BIND) [PMID 15706352]; AMELX (BIND) [PMID 11799066]; APC (BIND) [PMID 15706352]; APOA1 (BIND) [PMID 15574337]; AR (BIND) [PMID 11799066]; ARHGAP4 (BIND) [PMID 11799066]; ARHGEF19 (BIND) [PMID 15706352]; ARID3A (BioGRID) [PMID 15017387]; ARPC4 (BIND) [PMID 10766737]; ASIC2 (BIND) [PMID 10766737]; ATAD2 (BioGRID) [PMID 20855524]; ATF2 (BIND) [PMID 15546613]; ATM (BIND) [PMID 15574337]; ATP1B1 (BIND) [PMID 15706352]; ATP6AP1 (BIND) [PMID 11799066]; AURKB (BIND) [PMID 10766737]; BCAR1 (IntAct/BioGRID/HPRD) [PMID 16169070]; BGLAP (BIND) [PMID 15706352]; BIRC2 (BIND) [PMID 15574337]; BIRC3 (BIND) [PMID 15574337]; BIRC5 (BIND) [PMID 10766737]; BMP15 (BIND) [PMID 11799066].
E2F2 interacts with BNIP1 (BIND) [PMID 15706352]; BPIFB4 (BIND) [PMID 10766737]; BRCC3 (BIND) [PMID 11799066]; BRD2 (BioGRID/HPRD) [PMID 10965846, 12145330]; BRD8 (BIND) [PMID 15706352]; BRINP2 (BIND) [PMID 15706352]; C1QTNF2 (BIND) [PMID 15706352]; C1orf35 (BIND) [PMID 15706352]; C20orf141 (BIND) [PMID 10766737]; CAMK2A (BIND) [PMID 15706352]; CCDC14 (BIND) [PMID 10766737]; CCL2 (BIND) [PMID 10766737]; CCNB1 (BIND) [PMID 15706352]; CCND1 (BIND) [PMID 15574337]; CCNF (BioGRID) [PMID 31130363]; CCNO (BIND) [PMID 15706352]; CD82 (BIND) [PMID 15574337]; CDC20 (BIND) [PMID 15706352]; CDC27 (BIND) [PMID 10766737]; CDC6 (BIND) [PMID 10766737]; CDK3 (HPRD) [PMID 11733001]; CDK7 (BIND) [PMID 15706352]; CEBPB (BIND) [PMID 10766737]; CEP250 (BIND) [PMID 10766737]; CITED1 (BIND) [PMID 11799066].
E2F2 interacts with CLASP2 (BIND) [PMID 10766737]; CLU (BIND) [PMID 15706352]; CNGB3 (BIND) [PMID 15706352]; COP1 (BIND) [PMID 15706352]; COPZ2 (BIND) [PMID 10766737]; CPNE1 (BIND) [PMID 10766737]; CRIP1 (BIND) [PMID 15706352]; CSF2 (BIND) [PMID 15706352]; CSNK2A1 (BIND) [PMID 10766737]; CSRP1 (BIND) [PMID 15706352]; CSTF3 (BIND) [PMID 15574337]; CTAG1B (BIND) [PMID 11799066]; CTDSPL (BIND) [PMID 10766737]; CTSD (BIND) [PMID 15574337]; CYP24A1 (BIND) [PMID 10766737]; CYP4A11 (BIND) [PMID 15706352]; DCAF13 (BioGRID) [PMID 29499938]; DDB2 (BIND) [PMID 15574337]; DDX3X (BIND) [PMID 11799066]; DHX8 (BIND) [PMID 10766737]; DKC1 (BIND) [PMID 11799066]; DLG2 (BIND) [PMID 15574337]; DLGAP5 (BIND) [PMID 15706352]; DNALI1 (BIND) [PMID 15706352]; DNASE1L1 (BIND) [PMID 11799066].
E2F2 interacts with DUSP1 (BIND) [PMID 15706352]; E2F1 (BIND/IntAct/BioGRID) [PMID 11799066, 11799067, 12808131, 15706352, 15731768, 24981860 and 1 more]; E2F3 (BIND/BioGRID) [PMID 15706352, 24981860]; E2F4 (BIND/BioGRID) [PMID 11799066, 11799067, 15525513, 15706352, 15782160, 15861133 and 1 more]; E2F5 (BioGRID) [PMID 24981860]; E2F6 (BioGRID) [PMID 24981860]; EAPP (BIND) [PMID 15716352]; EBAG9 (BIND) [PMID 15706352]; EBNA1BP2 (BIND) [PMID 15706352]; EGR1 (BIND) [PMID 15706352]; EGR2 (BIND) [PMID 11909874]; EGR3 (BIND) [PMID 11909874]; EHD1 (BIND) [PMID 15574337]; EIF6 (BIND) [PMID 10766737]; ELAVL1 (BioGRID) [PMID 19322201]; ELK1 (BIND) [PMID 11799066]; EMD (BIND) [PMID 11799066]; ENPP2 (BIND) [PMID 15706352]; EPHA3 (BIND) [PMID 10766737]; ERBB2 (BIND) [PMID 10766737]; ERCC8 (BIND) [PMID 15706352]; ERGIC3 (BIND) [PMID 10766737]; ERO1A (BIND) [PMID 15706352]; EXT1 (BIND) [PMID 15706352]; FAAH (BIND) [PMID 15706352].
E2F2 interacts with FAM3A (BIND) [PMID 11799066]; FASLG (BIND) [PMID 15706352]; FGF1 (BIND) [PMID 15706352]; FGF4 (BIND) [PMID 15574337]; FGFR1 (BIND) [PMID 15706352]; FGFR4 (BIND) [PMID 15706352]; FHIT (BIND) [PMID 10766737]; FHL2 (BIND/BioGRID) [PMID 12411495]; FLI1 (BIND) [PMID 15574337]; FLNA (BIND) [PMID 11799066]; FLRT1 (BIND) [PMID 15574337]; FOS (BIND) [PMID 15706352]; FOSL1 (BIND) [PMID 15574337]; FOXD1 (BIND) [PMID 15706352]; FOXM1 (BIND) [PMID 15654331]; FOXN3 (BIND) [PMID 15706352]; FST (BIND) [PMID 15706352]; G6PD (BIND) [PMID 11799066]; GAL (BIND) [PMID 15574337]; GALNT10 (BIND) [PMID 15706352]; GAP43 (BIND) [PMID 10766737]; GDI1 (BIND) [PMID 11799066]; GGNBP2 (BIND) [PMID 10766737]; GIT2 (IntAct/BioGRID) [PMID 21988832]; GLRX (BIND) [PMID 15706352].
E2F2 interacts with GNB5 (IntAct/BioGRID) [PMID 21988832]; GRB2 (BioGRID) [PMID 25814554]; GRIA3 (BIND) [PMID 11799066]; GSTP1 (BIND) [PMID 15574337]; GTF2E2 (BIND) [PMID 15706352]; GTF2H1 (BIND) [PMID 15574337]; H2AC20 (BIND) [PMID 15706352]; H2AC25 (BIND) [PMID 15706352]; HAVCR1 (BIND) [PMID 15706352]; HBB (BIND) [PMID 15574337]; HBE1 (BIND) [PMID 15574337]; HDAC3 (BIND) [PMID 15706352]; HERPUD1 (BIND) [PMID 15706352]; HESX1 (BIND) [PMID 10766737]; HEY1 (BIND) [PMID 15706352]; HIF1A (BIND) [PMID 15706352]; HMGB3 (BIND) [PMID 11799066]; HSD17B7 (BIND) [PMID 15706352]; IDH3B (BIND) [PMID 10766737]; IGF2 (BIND) [PMID 15574337]; IGF2-AS (BIND) [PMID 15574337]; IKBKG (BIND) [PMID 11799066]; IL3 (BIND) [PMID 15706352]; IL4 (BIND) [PMID 15706352]; IL5 (BIND) [PMID 15706352].
E2F2 interacts with IL9 (BIND) [PMID 15706352]; IRAK1 (BIND) [PMID 11799066]; IRF1 (BIND) [PMID 15706352]; ITGB3BP (BIND) [PMID 15706352]; JARID2 (BIND) [PMID 15542826]; JPH2 (BIND) [PMID 10766737]; JUN (BIND) [PMID 15546613, 15706352]; KCNAB1 (BIND) [PMID 10766737]; KCNAB2 (BIND) [PMID 15706352]; KCNJ12 (BIND) [PMID 10766737]; KDM5A (BIND) [PMID 15949438]; KMT2A (BioGRID) [PMID 16951254]; KMT2D (BioGRID) [PMID 16951254]; KMT5A (BioGRID/HPRD) [PMID 12411495]; L3MBTL3 (IntAct/DIP) [PMID 17517653]; LAS1L (BIND) [PMID 11799066]; LGALS8 (BIND) [PMID 15706352]; LHX4 (BIND) [PMID 15706352]; LMO1 (BIND) [PMID 15574337]; LTB4R2 (BIND) [PMID 15706352]; LTF (BIND) [PMID 10766737]; MAGEA12 (BIND) [PMID 11799066]; MAGEC2 (BIND) [PMID 11799066]; MAN1A2 (BIND) [PMID 15706352]; MANF (BIND) [PMID 10766737].
E2F2 interacts with MAP3K1 (BIND) [PMID 15706352]; MAPKAPK3 (BIND) [PMID 10766737]; MBD1 (BIND) [PMID 14633992]; MCL1 (BIND) [PMID 15706352]; MCPH1 (IntAct) [PMID 18660752]; MECP2 (BIND) [PMID 11799066, 14633992]; MED13 (BIND) [PMID 10766737]; MED6 (BIND) [PMID 15808511]; MEN1 (BIND) [PMID 15574337]; MKRN2 (BIND) [PMID 10766737]; MLH1 (BIND) [PMID 10766737]; MME (BIND) [PMID 10766737]; MMP1 (BIND) [PMID 15574337]; MMP14 (BIND) [PMID 15706352]; MOV10 (BioGRID) [PMID 22658674]; MRPL23 (BIND) [PMID 15574337]; MSX2 (BIND) [PMID 15706352]; MT1G (BIND) [PMID 15735762]; MTCP1 (BIND) [PMID 11799066]; MTMR1 (BIND) [PMID 11799066]; MTUS1 (BIND) [PMID 15706352]; MYBL2 (BIND) [PMID 10766737]; MYC (BIND) [PMID 15706352]; MYCN (BioGRID) [PMID 28209620]; NBR2 (BIND) [PMID 10766737].
E2F2 interacts with NCAM1 (BIND) [PMID 15574337]; NEK8 (BIND) [PMID 10766737]; NFS1 (BIND) [PMID 10766737]; NOP56 (BIND) [PMID 10766737]; NPM1 (BIND) [PMID 15706352]; NR5A2 (BIND) [PMID 15706352]; NUP98 (BIND) [PMID 15574337]; P4HA2 (BIND) [PMID 15706352]; PARP1 (BIND) [PMID 15706352, 15808511]; PBK (BIND) [PMID 15706352]; PC (BIND) [PMID 15574337]; PCDHGA7 (BIND) [PMID 15706352]; PCGF6 (BioGRID) [PMID 24981860]; PDLIM4 (BIND) [PMID 15706352]; PELI2 (BIND) [PMID 15706352]; PENK (BIND) [PMID 15706352]; PEX19 (BIND) [PMID 15706352]; PI4KB (BIND) [PMID 15706352]; PIK3R5 (BIND) [PMID 10766737]; PINK1 (BIND) [PMID 15706352]; PIP5K1A (BIND) [PMID 15706352]; PKDREJ (HPRD) [PMID 15017387]; PLCB1 (BIND) [PMID 10766737]; PLEKHB1 (BIND) [PMID 15574337]; PLPP3 (BIND) [PMID 15706352].
E2F2 interacts with PNP (BIND) [PMID 15706352]; POGZ (BIND) [PMID 15706352]; POLA1 (BIND) [PMID 11799066]; POLR2A (BIND) [PMID 15899964]; POPDC2 (BIND) [PMID 10766737]; POU4F3 (BIND) [PMID 15706352]; PPP1R13B (BIND) [PMID 15706352]; PRCP (BIND) [PMID 15574337]; PRDX4 (BIND) [PMID 11799066]; PSCA (BIND) [PMID 15706352]; PSEN2 (BIND) [PMID 15706352]; PSMB4 (BIND) [PMID 15706352]; PSMD4 (BIND) [PMID 15706352]; PTGS2 (BIND) [PMID 15706352]; PTPN1 (BIND) [PMID 10766737]; PTPRG (BIND) [PMID 10766737]; PVT1 (BIND) [PMID 15706352]; PXK (BIND) [PMID 10766737]; PYGM (BIND) [PMID 15574337]; RAB34 (BIND) [PMID 10766737]; RAD50 (BIND) [PMID 15706352]; RAD54L (BIND) [PMID 15706352]; RAP2C (BIND) [PMID 11799066]; RARB (BIND) [PMID 10766737]; RASGRP2 (BIND) [PMID 15574337].
E2F2 interacts with RB1 (BIND/IntAct/DIP/BioGRID/HPRD) [PMID 7739537, 8246996, 8657117, 12502741, 15949438, 16360038 and 3 more]; RBL1 (BIND/BioGRID) [PMID 8657117, 10766737, 15574337]; RBL2 (BIND) [PMID 15525513, 15861133]; RBM39 (BIND) [PMID 10766737]; RBMS3 (BIND) [PMID 10766737]; RBSN (BIND) [PMID 10766737]; RELA (BIND) [PMID 15574337]; RFX5 (BIND) [PMID 15706352]; RGS4 (BIND) [PMID 15706352]; RHOBTB1 (BIND) [PMID 15949438]; RHOBTB3 (BIND) [PMID 15706352]; RNF144A (BioGRID) [PMID 12411495]; RPL10 (BIND) [PMID 11799066]; RPL23A (BIND) [PMID 10766737]; RRM1 (BIND) [PMID 15574337]; RRM2B (BIND) [PMID 15706352]; RYBP (BIND/BioGRID/HPRD) [PMID 12411495]; S100A4 (BIND) [PMID 15706352]; SAMD13 (BIND) [PMID 15706352]; SCARA5 (BIND) [PMID 15706352]; SCHIP1 (BIND) [PMID 10766737]; SELENBP1 (BIND) [PMID 15706352]; SERPINA1 (BIND) [PMID 15706352]; SF1 (BIND) [PMID 15574337]; SHC1 (BIND) [PMID 15706352].
E2F2 interacts with SHMT2 (BioGRID) [PMID 22658674]; SHQ1 (BIND) [PMID 10766737]; SIPA1L1 (BIND) [PMID 15706352]; SLC10A3 (BIND) [PMID 11799066]; SLC1A2 (BIND) [PMID 15574337]; SLC22A4 (BIND) [PMID 15706352]; SLC22A5 (BIND) [PMID 15706352]; SLC25A19 (BIND) [PMID 10766737]; SLC2A5 (BIND) [PMID 15706352]; SLC3A2 (BIND) [PMID 15574337]; SLC6A5 (BIND) [PMID 15574337]; SLCO4A1 (BIND) [PMID 10766737]; SMARCA4 (BIND) [PMID 15780937]; SNX27 (BIND) [PMID 15706352]; SP1 (BIND/HPRD) [PMID 8657141, 8657142]; SPAG4 (BIND) [PMID 10766737]; SPI1 (BIND) [PMID 15574337]; SPIB (BioGRID) [PMID 12748276]; SPRR1A (BIND) [PMID 15706352]; SRC (BIND) [PMID 10766737]; SREBF1 (BIND) [PMID 10766737]; SSR3 (BIND) [PMID 10766737]; STAG2 (BIND) [PMID 11799066]; STAR (BIND) [PMID 15706352]; SYT8 (BIND) [PMID 15574337].
E2F2 interacts with SYTL5 (BIND) [PMID 11799066]; TADA3 (BIND) [PMID 10766737]; TAF1 (BIND) [PMID 15899964, 15988478]; TAF7 (BIND) [PMID 15706352]; TAOK1 (BIND) [PMID 10766737]; TBC1D3 (BIND) [PMID 10766737]; TBL1X (BIND) [PMID 11799066]; TCF7 (BIND) [PMID 15706352]; TCN1 (BIND) [PMID 15574337]; TEDC1 (BIND) [PMID 15706352]; TFDP1 (IntAct/DIP/BioGRID/HPRD) [PMID 7739537, 8657117, 8832394, 20211142, 24981860, 27705803 and 1 more]; TFDP2 (IntAct/DIP/BioGRID/HPRD) [PMID 7739537, 26186194, 28514442, 33961781]; TGFBR2 (BIND) [PMID 10766737]; TGM3 (BIND) [PMID 10766737]; THOC2 (BIND) [PMID 11799066]; THRA (BIND) [PMID 15808511]; TIMP1 (BIND) [PMID 11799066]; TKTL1 (BIND) [PMID 11799066]; TM4SF4 (BIND) [PMID 10766737]; TMEM187 (BIND) [PMID 11799066]; TMEM41B (BIND) [PMID 15574337]; TNFRSF10B (BIND) [PMID 15706352]; TNFSF18 (BIND) [PMID 15706352]; TOPBP1 (BIND) [PMID 10766737]; TP53BP2 (BIND) [PMID 15706352].
E2F2 interacts with TP53INP1 (BIND) [PMID 15706352]; TRAF3 (BIND) [PMID 15706352]; TRAF5 (BIND) [PMID 15706352]; TREX1 (BIND) [PMID 10766737]; TRIM24 (BioGRID) [PMID 31753913]; TRIM5 (BIND) [PMID 15574337]; TRIM55 (BIND) [PMID 15706352]; TRIM58 (BIND) [PMID 15706352]; TRIM6 (BIND) [PMID 15574337]; TRMT6 (BIND) [PMID 10766737]; TSPAN32 (BIND) [PMID 15574337]; TUFT1 (BIND) [PMID 15706352]; UCHL5 (BioGRID) [PMID 26396186]; UQCC1 (BIND) [PMID 10766737]; USH2A (BIND) [PMID 15735762]; UVRAG (BIND) [PMID 15574337]; VHL (BIND) [PMID 10766737]; VPS72 (BIND) [PMID 15706352]; WDHD1 (BIND) [PMID 15706352]; WEE1 (BIND) [PMID 15574337]; XIAP (BIND) [PMID 11799066]; XPR1 (BIND) [PMID 15706352]; YY1 (HPRD) [PMID 12411495]; ZBTB33 (BIND) [PMID 15543138]; ZFAT (BIND) [PMID 15706352].
E2F2 interacts with ZFP91 (BioGRID) [PMID 36375317]; ZIC3 (BIND) [PMID 11799066]; ZNF219 (BIND) [PMID 15706352]; ZNF366 (BIND) [PMID 15706352]; ZNF687 (BIND) [PMID 15706352]; ZPR1 (BIND) [PMID 15574337].
E2F2 is in a complex with RB1 (IntAct) [PMID 14681455, 33952804]; TFDP1 (IntAct) [PMID 14681455, 33952804].